Organism: Homo sapiens
Source: MSigDB 2026.2.Hs, GO cellular component

Members (15):
- ACTR6 (actin related protein 6)
- ANP32E (acidic nuclear phosphoprotein 32 family member E)
- BRD8 (bromodomain containing 8)
- CFDP1 (chromatin remodeling protein CFDP1)
- DMAP1 (DNA methyltransferase 1 associated protein 1)
- EP400 (E1A binding protein p400)
- EP400P1 (EP400 pseudogene 1)
- ING3 (inhibitor of growth family member 3)
- KAT5 (lysine acetyltransferase 5)
- RUVBL1 (RuvB like AAA ATPase 1)
- RUVBL2 (RuvB like AAA ATPase 2)
- SRCAP (Snf2 related CREBBP activator protein)
- TRRAP (transformation/transcription domain associated protein)
- VPS72 (vacuolar protein sorting 72 homolog)
- ZNHIT1 (zinc finger HIT-type containing 1)

Gene set: GOCC_SWR1_COMPLEX
Swr1 complex
Exact source: GO:0000812
